Set: Abnormal Primordial Germ Cell Migration MP:0002982
Species: Mus musculus
Database: Enrichr library MGI Mammalian Phenotype Level 4 2024
Set type: genes associated with a phenotype
Resource: http://www.informatics.jax.org/

Genes (11):
- Cxcl12 (C-X-C motif chemokine ligand 12)
- Cxcr4 (C-X-C motif chemokine receptor 4)
- Ddx4 (DEAD box helicase 4)
- Dennd1a (DENN domain containing 1A)
- Foxc1 (forkhead box C1)
- Kit (Kit proto-oncogene receptor tyrosine kinase)
- Kitl (kit ligand)
- Mad2l2 (MAD2 mitotic arrest deficient-like 2)
- Prdm1 (PR domain containing 1, with ZNF domain)
- Ror2 (receptor tyrosine kinase-like orphan receptor 2)
- Wnt5a (WNT family member 5A)
